# Smooth Muscle Cell Brain Mouse

Organism: Mus musculus
Source: Enrichr library CellMarker 2024
Set type: marker genes of a cell type
Resource: http://bio-bigdata.hrbmu.edu.cn/CellMarker/

Genes (49):
Acta2, Adap2, Ano1, Arhgap42, Atp13a5, Atp1a2, Cald1, Cobll1, Col4a1, Col4a2, Dock6, Dynll1, Ednra, Egflam, Epas1, Ets1, Gjc1, Gucy1a1, Igfbp7, Irag1, Itga1, Itih5, Lama2, Lama4, Lamb1,
Myh11, Myh9, Myo1b, Nid1, Notch3, Pald1, Pde5a, Pde8b, Pdgfrb, Phldb2, Plce1, Prom1, Tns1, Rapgef5, Rbpms, Rgs5, Slc16a12, Slc38a11, Sntb1, Stard8, Tagln, Trpc3, Uaca, Vstm4
